Cornelia de Lange syndrome 4
Rattus norvegicus, Rat Genome Database disease ontology annotations

A Cornelia de Lange syndrome that has material basis in heterozygous mutation in the RAD21 gene, which encodes a component of the cohesin complex, on chromosome 8q24.

Identifier: DOID:0080508
Synonyms: CDLS4; Cornelia de Lange syndrome 4 with or without midline brain defects
Parent terms: is a autosomal dominant disease; is a Cornelia de Lange syndrome
Evidence codes: ISO sequence orthology

Genes annotated directly (1):
- Rad21 (RAD21 cohesin complex component): ISO from OMIM; ISO from ClinVar PMID:16199547; ISO from ClinVar PMID:17576681
